# NK-92MI

Organism: Homo sapiens
Source: Harmonizome dataset Sanger Dependency Map Cancer Cell Line Proteomics
Set type: cell line
Association: gene-cell line associations by differential expression of genes across cell lines
Measurement: protein expression by mass spectrometry

cell line derived from Other Blood Cancers Tumour (Cell Model Passports, SIDM01201)

Higher abundance (99):
RNF213 CKAP2L ITGB2 POFUT2 PRKD2 LOC100507393 GZMA VASP FMNL1 SIRPG CPOX CSK CORO7 VPS4B PPP6R1 RUVBL1 CORO1A C9orf78 TERF2IP PSME2 EVL ANKRD44 SIRT2 ZC3H4 RFC2
RB1 COTL1 RFC4 USP11 FKBP11 GZMM ARHGEF1 CASP6 USP10 RASSF5 KIF2C GINS2 TBX21 RFC1 CASP1 STX11 PIR GINS4 SAMHD1 LCP2 GINS3 RRM2 HVCN1 RUVBL2 PSMB10
SNX18 IL2RG LNPEP GPSM3 RAB8B CBFB FAH ALOX5AP PACSIN2 EML4 ARID3B PLS1 SERPINB9 AFG2A KIF2A GYG1 WIPF1 DEF6 RBM38 GIMAP4 WAS WDR1 LRRC58 TES CASP3
HDAC7 HLTF DFFA RAB27A BIN1 STK10 CTSW NFATC2 ITGAL SH3BP1 PDCD10 CUL1 CNBP EDC4 OSTF1 GIMAP5 CCL5 NAGLU ETS1 SH3BGRL3 PPP1R18 TMSB4X RAP1A GBP5

Lower abundance (100):
ALDH6A1, CRYZL1, PLIN3, SPTBN1, TIMM22, ADH1B, RAB18, DNLZ, IPO11, VTI1B, DOCK7, LONP2, GLMP, THOC1, PHB1, HSPA4L, PHB2, CS, SLC25A11, PTPMT1, SETD7, TWF1, NARS2, DRC11, ATP6V0D2,
RALA, NCOR2, DNASE2, GNG5, FGFRL1, PECR, RAB27B, ATF7IP, GPT2, REPS1, MAN2C1, RCN1, S100A10, SDC4, WDPCP, TAOK1, GALNS, COX8A, GMNN, AHNAK, THTPA, ATG2A, SCNM1, UBL3, PPA2,
SPECC1, ABL2, TIGAR, ZNF830, HSPB1, SMIM8, HIBADH, FNIP2, MINPP1, LMNA, HNRNPUL2, FSD1, ABI1, ARL8A, SCRIB, MGAT5, ANKRD10, GOLT1B, KTN1, POSTN, PSMB5, SUPT4H1, YARS2, OGDHL, CORO1C,
PTPN23, LRP1, SPTAN1, NKIRAS1, YME1L1, ACAD10, PPFIA1, CLPP, MTCH1, GOLGA4, CKAP4, NFS1, CDH2, CCNH, NOP2, SORBS3, TOR1B, CBR3, BAIAP2L1, OXR1, RAC1, PRSS21, HACL1, RDX, RAB5B

Link: https://cellmodelpassports.sanger.ac.uk/passports/SIDM01201
